# positive regulation of Fc receptor mediated stimulatory signaling pathway

Organism: Rattus norvegicus
Source: Gene Ontology annotations
Aspect: biological process
Evidence codes: IBA biological aspect of ancestor; IMP mutant phenotype; ISO sequence orthology

Any process that increases the rate, frequency or extent of the Fc receptor mediated stimulatory signaling pathway.

Genes annotated directly (6):
- Cd226 (CD226 molecule): involved in, IBA; ISO
- Lyn (LYN proto-oncogene, Src family tyrosine kinase): involved in, IMP PMID:16177098
- Ptprc (protein tyrosine phosphatase, receptor type, C): involved in, ISO
- Ptprj (protein tyrosine phosphatase, receptor type, J): involved in, ISO
- Rap1a (RAP1A, member of RAS oncogene family): involved in, IMP PMID:18832707
- Rapgef1 (Rap guanine nucleotide exchange factor 1): involved in, IMP PMID:18832707

Further genes annotated to more specific terms (1):
Appl2

Identifier: GO:0060369
Synonyms: positive regulation of Fc receptor mediated stimulatory signalling pathway
Parent terms: is a positive regulation of signal transduction; is a positive regulation of immune response; is a regulation of Fc receptor mediated stimulatory signaling pathway
Regulates: positively regulates Fc receptor mediated stimulatory signaling pathway
Child terms with annotated genes: positive regulation of Fc-gamma receptor signaling pathway involved in phagocytosis (1)
